orchitis
Mus musculus, Alliance of Genome Resources disease annotations

Inflammation of a TESTIS. It has many features of EPIDIDYMITIS, such as swollen SCROTUM; PAIN; PYURIA; and FEVER. It is usually related to infections in the URINARY TRACT, which likely spread to the EPIDIDYMIS and then the TESTIS through either the VAS DEFERENS or the lymphatics of the SPERMATIC CORD.

Identifier: DOID:2518
Synonyms: inflammation of testis; Orchitides; orchititis
Parent terms: is a testicular disease
Evidence codes: IEA electronic annotation

Associated genes (15):
- Ccl2 (C-C motif chemokine ligand 2): marker via orthology, IEA based on Ccl2 (Rno)
- Ccl5 (C-C motif chemokine ligand 5): implicated via orthology, IEA based on Ccl5 (Rno)
- Ccr5 (C-C motif chemokine receptor 5): marker via orthology, IEA based on Ccr5 (Rno)
- Cd86 (CD86 antigen): marker via orthology, IEA based on Cd86 (Rno)
- Hnrnph1 (heterogeneous nuclear ribonucleoprotein H1): implicated via orthology, IEA based on Hnrnph1 (Rno)
- Hspd1 (heat shock protein 1 (chaperonin)): implicated via orthology, IEA based on Hspd1 (Rno)
- Il6ra (interleukin 6 receptor, alpha): marker via orthology, IEA based on Il6r (Rno)
- Inha (inhibin alpha): marker via orthology, IEA based on Inha (Rno)
- Pecam1 (platelet/endothelial cell adhesion molecule 1): marker via orthology, IEA based on Pecam1 (Rno)
- Serpina1a (serine (or cysteine) peptidase inhibitor, clade A, member 1A): marker via orthology, IEA based on Serpina1 (Rno)
- Serpina1b (serine (or cysteine) preptidase inhibitor, clade A, member 1B): marker via orthology, IEA based on Serpina1 (Rno)
- Serpina1c (serine (or cysteine) peptidase inhibitor, clade A, member 1C): marker via orthology, IEA based on Serpina1 (Rno)
- Serpina1d (serine (or cysteine) peptidase inhibitor, clade A, member 1D): marker via orthology, IEA based on Serpina1 (Rno)
- Serpina1e (serine (or cysteine) peptidase inhibitor, clade A, member 1E): marker via orthology, IEA based on Serpina1 (Rno)
- Tbx21 (T-box 21): marker via orthology, IEA based on Tbx21 (Rno)
